Organism: Homo sapiens
Source: miEAA, GO Annotations indirect mature

microRNAs (76):
hsa-miR-4476, hsa-miR-134-5p, hsa-miR-6835-3p, hsa-miR-766-5p, hsa-miR-362-3p, hsa-miR-3149, hsa-miR-603, hsa-miR-3941, hsa-miR-4717-3p, hsa-miR-329-3p, hsa-miR-3118, hsa-miR-5582-5p, hsa-miR-8485, hsa-miR-4464, hsa-miR-548e-5p, hsa-miR-215-5p, hsa-miR-3916, hsa-miR-592, hsa-miR-192-5p, hsa-miR-144-3p, hsa-miR-5011-5p, hsa-miR-615-3p, hsa-miR-7157-5p, hsa-miR-5197-3p, hsa-miR-3664-5p,
hsa-miR-1252-5p, hsa-miR-4423-3p, hsa-miR-3681-3p, hsa-miR-6867-5p, hsa-miR-5003-3p, hsa-miR-216a-3p, hsa-miR-4533, hsa-miR-224-5p, hsa-miR-128-3p, hsa-miR-7847-3p, hsa-miR-500b-3p, hsa-miR-4310, hsa-miR-6820-3p, hsa-miR-514b-5p, hsa-miR-6876-5p, hsa-miR-3928-3p, hsa-miR-4501, hsa-miR-511-3p, hsa-miR-3125, hsa-miR-193b-3p, hsa-miR-223-5p, hsa-miR-597-5p, hsa-miR-4311, hsa-miR-4999-3p, hsa-miR-1295b-3p,
hsa-miR-7154-3p, hsa-miR-216b-5p, hsa-miR-329-5p, hsa-miR-33a-3p, hsa-miR-6891-5p, hsa-miR-6077, hsa-miR-3173-3p, hsa-miR-4748, hsa-miR-3185, hsa-miR-513c-5p, hsa-miR-8066, hsa-miR-5089-5p, hsa-miR-4709-3p, hsa-miR-6506-5p, hsa-miR-3164, hsa-miR-3622a-5p, hsa-miR-6859-5p, hsa-miR-1277-5p, hsa-miR-6894-5p, hsa-miR-765, hsa-miR-3617-3p, hsa-miR-410-3p, hsa-miR-190a-3p, hsa-miR-8068, hsa-miR-4762-5p,
hsa-miR-619-5p

microRNA set: telomeric D-loop binding (GO:0061821)
